Organism: Mus musculus
Source: Alliance of Genome Resources curated wild-type expression (part 2 of 6)
Aspect: anatomical structure

Genes expressed here, continued:
- Ppic (peptidylprolyl isomerase C): (TS22, RNA in situ) PMID:34321999
- H2az1 (H2A.Z variant histone 1): (TS22, RNA in situ) PMID:25391964; (TS22, RNA in situ) PMID:34321999
- Scrt2: (TS22, RNA in situ) PMID:34321999
- Ahi1: (TS22, RNA in situ) PMID:34321999
- Tob2 (transducer of ERBB2, 2): (TS22, RNA in situ) PMID:34321999
- Hes6: (TS23, RNA in situ) PMID:10851137; (TS22, RNA in situ) PMID:34321999; 2 more
- Cdca7: (TS22, RNA in situ) PMID:34321999; (TS22, RNA in situ) PMID:19521500; 2 more
- Slf1: (TS22, RNA in situ) PMID:34321999
- Abcd1: (TS22, RNA in situ) PMID:34321999
- Grb10 (growth factor receptor bound protein 10): (TS22, RNA in situ) PMID:21862448; (TS22, RNA in situ) PMID:34321999
- Chl1: (TS23, immunohistochemistry) PMID:19819308
- Anln: (TS22, RNA in situ) PMID:34321999
- Etv1: (TS23, immunohistochemistry) PMID:22212101; (TS22, RNA in situ) PMID:19521500; 3 more
- Pex39: (TS22, RNA in situ) PMID:34321999
- Cachd1 (cache domain containing 1): (TS23, RNA in situ) PMID:21267068
- Nup85: (TS22, RNA in situ) PMID:34321999
- Satb1 (special AT-rich sequence binding protein 1): (TS22, RNA in situ) PMID:34321999
- Cxcr4 (C-X-C motif chemokine receptor 4): (TS24, RNA in situ) PMID:21220100
- Ntng1: (TS22, RNA in situ) PMID:34321999
- Med6 (mediator complex subunit 6): (TS22, RNA in situ) PMID:34321999
- Rc3h2: (TS22, RNA in situ) PMID:34321999
- Nckap5 (NCK-associated protein 5): (TS22, RNA in situ) PMID:34321999
- Wnt7a: (TS24, RNA in situ) PMID:20436479; (TS20, RNA in situ) PMID:20436479; 2 more
- Lims1: (TS22, RNA in situ) PMID:34321999
- Neurog1: (TS22, RNA in situ) PMID:20436479; (TS22, RNA in situ) PMID:34321999; 9 more
- Pard6b: (TS22, RNA in situ) PMID:34321999
- Slc66a2: (TS22, RNA in situ) PMID:34321999
- Sorl1 (sortilin-related receptor, LDLR class A repeats-containing): (TS23, RNA in situ) PMID:21267068; (TS22, RNA in situ) PMID:34321999
- Mir449c: (TS22, RT-PCR) PMID:27707753
- Gclc: (TS22, RNA in situ) PMID:19521500; (TS24, RNA in situ) PMID:11933164
- Rtn2: (TS22, RNA in situ) PMID:34321999
- Psph: (TS22, RNA in situ) PMID:34321999
- Rps4l: (TS22, RNA in situ) PMID:34321999
- Fen1: (TS22, RNA in situ) PMID:16420439; (TS22, RNA in situ) PMID:34321999; 2 more
- Chrm1: (TS22, RNA in situ) PMID:34321999
- Dbx1: (TS20, RNA in situ) PMID:20436479; (TS24, RNA in situ) PMID:20436479; 1 more
- Araf: (TS22, RNA in situ) PMID:34321999
- Mir34c: (TS22, RT-PCR) PMID:27707753
- Adss1: (TS22, RNA in situ) PMID:20798045; (TS22, RNA in situ) PMID:34321999
- Sez6 (seizure related gene 6): (TS22, RNA in situ) PMID:20436479; (TS20, RNA in situ) PMID:20436479; 1 more
- Nlgn3: (TS22, RNA in situ) PMID:34321999
- Aifm1: (TS22, RNA in situ) PMID:34321999
- Apc: (TS22, RNA in situ) PMID:34321999
- Nbl1: (TS22, RNA in situ) PMID:34321999
- Fbxo5 (F-box protein 5): (TS22, RNA in situ) PMID:34321999
- Rsrp1: (TS22, RNA in situ) PMID:34321999
- Rpl34: (TS22, RNA in situ) PMID:34321999
- Ripk3 (receptor-interacting serine-threonine kinase 3): (TS22, RNA in situ) PMID:34321999
- Nedd9: (TS22, RNA in situ) PMID:19521500; (TS22, RNA in situ) PMID:34321999
- Phc3: (TS21, RNA in situ) PMID:16786585; (TS22, RNA in situ) PMID:30186101; 1 more
- Zfp770: (TS22, RNA in situ) PMID:34321999
- Trafd1: (TS22, RNA in situ) PMID:34321999
- Fnbp1l: (TS22, RNA in situ) PMID:34321999
- Ndufa6 (NADH:ubiquinone oxidoreductase subunit A6): (TS22, RNA in situ) PMID:34321999
- Tcf7l1 (transcription factor 7 like 1 (T cell specific, HMG box)): (TS22, RNA in situ) PMID:34321999
- Jam2: (TS22, RNA in situ) PMID:34321999
- Fzd10: (TS22, RNA in situ) PMID:34321999
- Zfp24: (TS22, RNA in situ) PMID:34321999; (TS21, RNA in situ) PMID:18096443
- Trmt10a: (TS22, RNA in situ) PMID:34321999
- Jag2: (TS22, RNA in situ) PMID:34321999
- Kdm6b: (TS22, RNA in situ) PMID:30186101; (TS22, RNA in situ) PMID:34321999
- Galnt9: (TS22, RNA in situ) PMID:34321999
- Sgo1: (TS22, RNA in situ) PMID:34321999
- Akt3: (TS24, immunohistochemistry) PMID:15456827
- Sdc1: (TS23, immunohistochemistry) PMID:22936997
- Trmt6: (TS22, RNA in situ) PMID:34321999
- Kin (Kin17 DNA and RNA binding protein): (TS22, RNA in situ) PMID:34321999
- Ripk1: (TS22, RNA in situ) PMID:34321999
- Pcdh19: (TS22, knock-in reporter) PMID:29301106; (TS20, immunohistochemistry) PMID:27378146
- Ulk2 (unc-51 like kinase 2): (TS22, RNA in situ) PMID:34321999
- Mpdz: (TS22, immunohistochemistry) PMID:19506035; (TS22, RNA in situ) PMID:34321999
- Ephb3: (TS24, RNA in situ) PMID:8947026
- Nr2e1: (TS21, RNA in situ) PMID:15229646; (TS22, RNA in situ) PMID:34321999
- Med13: (TS20, RNA in situ) PMID:41663567; (TS22, RNA in situ) PMID:41663567; 2 more
- Hes5: (TS24, RNA in situ) PMID:34354569; (TS24, RNA in situ) PMID:33822906; 10 more
- Hip1r: (TS22, RNA in situ) PMID:34321999
- Gpm6b: (TS20, RNA in situ) PMID:20436479; (TS24, RNA in situ) PMID:20436479; 2 more
- Mims2: (TS22, RNA in situ) PMID:21862448; (TS22, RNA in situ) PMID:34321999; 1 more
- Phf21a: (TS21, RNA in situ) PMID:22770980; (TS22, RNA in situ) PMID:22770980
- Zfp704 (zinc finger protein 704): (TS22, RNA in situ) PMID:34321999
- Cpd: (TS22, RNA in situ) PMID:34321999
- Ncor1: (TS22, RNA in situ) PMID:11030619
- Upf1: (TS22, immunohistochemistry) PMID:23821644
- Cntrl: (TS22, RNA in situ) PMID:34321999
- Pcm1: (TS22, immunohistochemistry) PMID:20152126
- Pkmyt1: (TS22, RNA in situ) PMID:34321999
- Lpar4: (TS23, immunohistochemistry) PMID:41411209
- Acadm: (TS22, RNA in situ) PMID:34321999
- Ociad2: (TS22, RNA in situ) PMID:34321999
- Sbk1: (TS22, RNA in situ) PMID:34321999
- Mllt1: (TS24, RNA in situ) PMID:19000783
- Nlgn1: (TS21, RNA in situ) PMID:15328020
- Nt5c3: (TS22, RNA in situ) PMID:34321999
- Smg1: (TS22, RNA in situ) PMID:34321999
- Gdap1l1: (TS22, RNA in situ) PMID:34321999
- Rab8b: (TS22, RNA in situ) PMID:34321999
- Ethe1: (TS22, RNA in situ) PMID:34321999
- Camkk1: (TS22, RNA in situ) PMID:20798045
- Itga3: (TS24, immunohistochemistry) PMID:10069334
- Kdm5b: (TS22, RNA in situ) PMID:30186101; (TS22, RNA in situ) PMID:34321999
- Zc2hc1a: (TS22, RNA in situ) PMID:34321999
- Slc17a6: (TS24, RNA in situ) PMID:20436479; (TS22, RNA in situ) PMID:20436479; 1 more
- Slc44a5: (TS23, RNA in situ) PMID:21267068
- Septin9: (TS22, RNA in situ) PMID:34321999
- Anp32b: (TS22, RNA in situ) PMID:25391964
- Acvr1: (TS20, RNA in situ) PMID:20436479; (TS22, RNA in situ) PMID:34321999; 2 more
- Tgif2: (TS23, RNA in situ) PMID:25191221
- Ptprs: (TS22, RNA in situ) PMID:34321999
- Pttg1ip: (TS22, RNA in situ) PMID:34321999
- Rwdd4a: (TS22, RNA in situ) PMID:34321999
- Fgf12 (fibroblast growth factor 12): (TS22, RNA in situ) PMID:34321999
- Tradd: (TS22, RNA in situ) PMID:34321999
- Axl: (TS22, RNA in situ) PMID:34321999
- Nde1: (TS23, RNA in situ) PMID:11163258; (TS24, immunohistochemistry) PMID:11163258; 2 more
- Gpx8: (TS22, RNA in situ) PMID:34321999; (TS22, RNA in situ) PMID:18725516
- Bbs9: (TS22, RNA in situ) PMID:34321999
- Notch3: (TS22, RNA in situ) PMID:34321999; (TS20, RNA in situ) PMID:11731257
- Gnb2: (TS22, RNA in situ) PMID:34321999; (TS23, immunohistochemistry) PMID:28334111; 2 more
- Bicral: (TS22, RNA in situ) PMID:34321999
- Chek2: (TS22, RNA in situ) PMID:34321999
- Reep3: (TS22, RNA in situ) PMID:21345367
- Abcc5: (TS22, RNA in situ) PMID:34321999
- Pcna (proliferating cell nuclear antigen): (TS22, RNA in situ) PMID:10891596; (TS22, RNA in situ) PMID:34321999; 20 more
- Plxnb1 (plexin B1): (TS22, RNA in situ) PMID:15661641; (TS22, RNA in situ) PMID:34321999
- Dbt: (TS22, RNA in situ) PMID:34321999
- Thsd4: (TS24, RNA in situ) PMID:20436479; (TS22, RNA in situ) PMID:20436479; 1 more
- Serpini1: (TS22, RNA in situ) PMID:34321999
- Msmo1 (methylsterol monoxygenase 1): (TS22, RNA in situ) PMID:34321999
- Klhl5: (TS22, RNA in situ) PMID:19521500
- Cdk2: (TS20, immunohistochemistry) PMID:20863901
- Maml3 (mastermind like transcriptional coactivator 3): (TS22, RNA in situ) PMID:34321999
- Gad2: (TS24, RNA in situ) PMID:20436479; (TS22, RNA in situ) PMID:20436479; 1 more
- Manba: (TS22, RNA in situ) PMID:34321999
- Bcl2l2 (BCL2-like 2): (TS22, RNA in situ) PMID:34321999
- Pdk1: (TS22, RNA in situ) PMID:34321999
- Kat6b: (TS22, RNA in situ) PMID:34321999; (TS22, RNA in situ) PMID:30186101; 2 more
- Xrcc5: (TS22, RNA in situ) PMID:34321999
- Ncoa1: (TS22, RNA in situ) PMID:20436479; (TS20, RNA in situ) PMID:20436479; 1 more
- Mycn: (TS20, RNA in situ) PMID:14624490; (TS23, RNA in situ) PMID:21267068; 2 more
- Mlxipl: (TS22, RNA in situ) PMID:20798045
- Cspp1: (TS22, RNA in situ) PMID:21862448
- Icmt (isoprenylcysteine carboxyl methyltransferase): (TS22, RNA in situ) PMID:34321999
- Hdac3: (TS21, RNA in situ) PMID:20979029; (TS22, RNA in situ) PMID:30186101; 1 more
- Ncoa6: (TS22, RNA in situ) PMID:30186101; (TS22, RNA in situ) PMID:34321999
- Fermt2: (TS22, RNA in situ) PMID:34321999
- Cdkn1a: (TS22, RNA in situ) PMID:34321999
- Tbx2: (TS20, RNA in situ) PMID:20436479; (TS24, RNA in situ) PMID:20436479; 1 more
- Gli2: (TS22, RNA in situ) PMID:34321999; (TS23, RNA in situ) PMID:11748155
- Mir712: (TS22, RNA in situ) PMID:30578296; (TS24, RNA in situ) PMID:30578296; 1 more
- Cdk2ap1: (TS22, RNA in situ) PMID:34321999
- Mgst1: (TS22, RNA in situ) PMID:34321999
- Tcf7l2: (TS22, RNA in situ) PMID:34321999
- Tsr3: (TS20, RNA in situ) PMID:20436479; (TS22, RNA in situ) PMID:20436479; 1 more
- Lpar1: (TS20, immunohistochemistry) PMID:17656621; (TS26, RNA in situ) PMID:8922387; 9 more
- Cnn2: (TS22, RNA in situ) PMID:34321999
- Plat: (TS22, RNA in situ) PMID:34321999
- Grik5: (TS22, RNA in situ) PMID:34321999
- Dusp4: (TS24, RNA in situ) PMID:20436479; (TS20, RNA in situ) PMID:20436479; 1 more
- Sema5a: (TS20, RNA in situ) PMID:20436479; (TS24, RNA in situ) PMID:20436479; 3 more
- Gab1: (TS22, RNA in situ) PMID:34321999; (TS22, RNA in situ) PMID:21862448; 1 more
- Zbtb18: (TS22, immunohistochemistry) PMID:28506232; (TS23, RNA in situ) PMID:22119643; 2 more
- Elmod3: (TS22, RNA in situ) PMID:34321999
- Jup: (TS22, RNA in situ) PMID:34321999
- Add3: (TS22, RNA in situ) PMID:34321999
- Phlda1 (pleckstrin homology like domain, family A, member 1): (TS22, RNA in situ) PMID:34321999
- Clspn: (TS22, RNA in situ) PMID:34321999
- Ctnna2 (catenin alpha 2): (TS22, RNA in situ) PMID:34321999
- Mapk7: (TS22, RNA in situ) PMID:34321999
- Fzd8: (TS22, RNA in situ) PMID:34321999; (TS22, RNA in situ) PMID:18799682; 1 more
- Pcnt: (TS23, RNA in situ) PMID:16534625; (TS23, RNA in situ) PMID:25191221; 6 more
- Snn: (TS22, RNA in situ) PMID:34321999
- Olig3: (TS22, RNA in situ) PMID:34321999
- Cryz: (TS22, RNA in situ) PMID:34321999
- Pfkm: (TS22, RNA in situ) PMID:34321999
- Polr3gl: (TS22, RNA in situ) PMID:34321999
- Itga6: (TS22, RNA in situ) PMID:34321999
- Tacc3: (TS22, RNA in situ) PMID:34321999; (TS22, RNA in situ) PMID:21862448
- Pals1: (TS20, immunohistochemistry) PMID:23658188; (TS22, immunohistochemistry) PMID:19506035; 1 more
- Cdh7: (TS26, RNA in situ) PMID:22102170; (TS22, RNA in situ) PMID:34321999; 2 more
- Stk25 (serine/threonine kinase 25 (yeast)): (TS23, immunohistochemistry) PMID:34518307
- Dnajc3: (TS22, RNA in situ) PMID:34321999
- Vipr2: (TS22, RNA in situ) PMID:34321999
- Ywhaq: (TS22, RNA in situ) PMID:19521500
- Asf1b: (TS22, RNA in situ) PMID:34321999
- Dcx: (TS24, RNA in situ) PMID:20436479; (TS21, immunohistochemistry) PMID:34542211; 5 more
- Afap1: (TS22, RNA in situ) PMID:18725516; (TS22, RNA in situ) PMID:34321999
- Wdr45: (TS23, immunohistochemistry) PMID:34799629
- Zbtb14: (TS22, RNA in situ) PMID:34321999
- Nr4a2: (TS22, RNA in situ) PMID:21862448; (TS22, RNA in situ) PMID:34321999; 1 more
- Acvr1b: (TS22, RNA in situ) PMID:34321999
- Rps7: (TS22, RNA in situ) PMID:34321999
- Higd1a (HIG1 domain family, member 1A): (TS22, RNA in situ) PMID:34321999
- Atxn1: (TS22, RNA in situ) PMID:8789437
- Fst: (TS22, RNA in situ) PMID:20436479; (TS24, RNA in situ) PMID:20436479; 1 more
- Foxd1: (TS24, RNA in situ) PMID:20436479; (TS20, RNA in situ) PMID:20436479; 1 more
- Vash2: (TS22, RNA in situ) PMID:34321999
- Mycbp2: (TS22, RNA in situ) PMID:34321999
- Casp3: (TS20, immunohistochemistry) PMID:30201687; (TS23, immunohistochemistry) PMID:35604347
- Lrp8: (TS22, RNA in situ) PMID:18725516; (TS22, RNA in situ) PMID:34321999; 4 more
- Aldh9a1: (TS22, RNA in situ) PMID:34321999
- Il6st: (TS21, immunohistochemistry) PMID:12097503; (TS22, RNA in situ) PMID:34321999; 2 more
- Psme4: (TS22, RNA in situ) PMID:34321999
- Tenm4: (TS23, RNA in situ) PMID:16919471
- Bmp2: (TS24, immunohistochemistry) PMID:9786991
- Nr4a1: (TS22, RNA in situ) PMID:34321999
- Ltbp1: (TS20, RNA in situ) PMID:20436479; (TS22, RNA in situ) PMID:20436479; 1 more
- Msx2: (TS24, RNA in situ) PMID:20436479; (TS20, RNA in situ) PMID:20436479; 1 more
- Dennd2a: (TS22, RNA in situ) PMID:34321999
- Zfp462: (TS23, RNA in situ) PMID:17207666; (TS24, RNA in situ) PMID:20436479; 4 more
- Sdc4: (TS22, RNA in situ) PMID:34321999
- Cdkl3: (TS23, RNA in situ) PMID:20347982; (TS26, RNA in situ) PMID:20347982
- Zfp36l1: (TS22, RNA in situ) PMID:21862448; (TS22, RNA in situ) PMID:34321999
- Rhbdl3: (TS22, RNA in situ) PMID:34321999
- Pdcd4: (TS22, RNA in situ) PMID:34321999
- Exosc8 (exosome component 8): (TS22, RNA in situ) PMID:33462115; (TS22, RNA in situ) PMID:34321999
- Gclm: (TS24, RNA in situ) PMID:11933164
- Pdgfrb: (TS22, RNA in situ) PMID:25391964
- Slc25a10: (TS22, RNA in situ) PMID:34321999
- H1f0: (TS22, RNA in situ) PMID:34321999
- Katnal2: (TS24, RNA in situ) PMID:38916997
- Ptbp3: (TS22, RNA in situ) PMID:34321999
- Tle1: (TS20, immunohistochemistry) PMID:9572356; (TS24, RNA in situ) PMID:21862448; 5 more
- Zfp28: (TS22, RNA in situ) PMID:34321999
- Ctbp2: (TS22, RNA in situ) PMID:34321999
- Gas2 (growth arrest specific 2): (TS22, RNA in situ) PMID:34321999
- Maco1: (TS22, RNA in situ) PMID:15255972; (TS22, RNA in situ) PMID:34321999
- Kdm4c: (TS22, RNA in situ) PMID:30186101; (TS22, RNA in situ) PMID:34321999
- Nkx6-1: (TS20, RNA in situ) PMID:20436479; (TS22, RNA in situ) PMID:20436479; 1 more
- Prc1: (TS22, RNA in situ) PMID:34321999; (TS22, RNA in situ) PMID:25391964
- Spsb4: (TS22, RNA in situ) PMID:34321999
- Mgme1: (TS22, RNA in situ) PMID:34321999
- Mir34a: (TS22, RT-PCR) PMID:27707753
- Eif6: (TS22, RNA in situ) PMID:19521500
- Ldhb (lactate dehydrogenase B): (TS22, RNA in situ) PMID:34321999
- Otp: (TS22, RNA in situ) PMID:20436479; (TS24, RNA in situ) PMID:20436479; 1 more
- Fgf15: (TS20, RNA in situ) PMID:20436479; (TS24, RNA in situ) PMID:20436479; 1 more
- Cdh9: (TS26, RNA in situ) PMID:22102170; (TS22, RNA in situ) PMID:22102170; 1 more
- Btbd9: (TS22, RNA in situ) PMID:34321999
- Rap1gds1: (TS22, RNA in situ) PMID:34321999
- Exosc1: (TS22, RNA in situ) PMID:33462115
- Cdkn1b: (TS22, immunohistochemistry) PMID:28506232; (TS22, RNA in situ) PMID:34321999
- Mmd: (TS22, RNA in situ) PMID:34321999
- Chd7: (TS22, RNA in situ) PMID:32610082; (TS22, RNA in situ) PMID:30186101; 3 more
- Lsamp: (TS22, RNA in situ) PMID:20436479; (TS24, RNA in situ) PMID:20436479; 1 more
- Fancl (Fanconi anemia, complementation group L): (TS22, RNA in situ) PMID:19521500
- Golim4: (TS22, RNA in situ) PMID:34321999
- Efna2: (TS24, immunohistochemistry) PMID:28924206; (TS22, immunohistochemistry) PMID:28924206; 1 more
- Pard3b (par-3 family cell polarity regulator beta): (TS22, RNA in situ) PMID:34321999
- Ldha: (TS22, RNA in situ) PMID:34321999
- Tjp1: (TS22, immunohistochemistry) PMID:19506035; (TS21, immunohistochemistry) PMID:27142930; 1 more
- Fjx1: (TS22, RNA in situ) PMID:34321999
- Wnt8b: (TS22, RNA in situ) PMID:34321999
- Eci2: (TS22, RNA in situ) PMID:34321999
- Gnl3: (TS22, RNA in situ) PMID:34321999
- Sox14: (TS24, RNA in situ) PMID:20436479; (TS22, RNA in situ) PMID:20436479; 1 more
- Mgat4b: (TS22, RNA in situ) PMID:34321999
- Cux2: (TS22, immunohistochemistry) PMID:24314728; (TS21, RNA in situ) PMID:15238450; 1 more
- Gja5: (TS22, RNA in situ) PMID:34321999
- Pold3: (TS22, RNA in situ) PMID:34321999
- Ntrk2: (TS22, RNA in situ) PMID:34321999; (TS22, RNA in situ) PMID:19521500
- Galk1: (TS22, RNA in situ) PMID:34321999
- H1f3: (TS23, RNA in situ) PMID:21267068
- Glo1: (TS22, RNA in situ) PMID:34321999
- Depdc7 (DEP domain containing 7): (TS22, RNA in situ) PMID:34321999
- Cenpp: (TS22, RNA in situ) PMID:34321999
- Unc119b: (TS22, RNA in situ) PMID:34321999
- Ptpn23 (protein tyrosine phosphatase, non-receptor type 23): (TS24, knock-in reporter) PMID:19378249
- Epha4: (TS23, RNA in situ) PMID:7609620; (TS23, immunohistochemistry) PMID:14516691; 2 more
- Mettl26: (TS22, RNA in situ) PMID:34321999
- Fhod3: (TS23, RNA in situ) PMID:21267068
- Mir210: (TS21, RNA in situ) PMID:27411104; (TS23, RNA in situ) PMID:27411104
- Hes3 (hes family bHLH transcription factor 3): (TS22, RNA in situ) PMID:9152013; (TS24, RNA in situ) PMID:9152013
- Rasgef1b: (TS22, RNA in situ) PMID:34321999; (TS22, RNA in situ) PMID:18725516
- Syf2: (TS22, RNA in situ) PMID:34321999
- Dusp3: (TS22, RNA in situ) PMID:34321999
- Bub1b: (TS22, RNA in situ) PMID:34321999
- Foxg1: (TS24, RNA in situ) PMID:20436479; (TS22, RNA in situ) PMID:20436479; 6 more
- Pafah1b1 (platelet-activating factor acetylhydrolase, isoform 1b, subunit 1): (TS22, RNA in situ) PMID:22522921; (TS22, RNA in situ) PMID:34321999
- Tox: (TS22, RNA in situ) PMID:34321999
- Sdc3 (syndecan 3): (TS22, RNA in situ) PMID:18725516
- Alcam (activated leukocyte cell adhesion molecule): (TS22, RNA in situ) PMID:34321999
- Mdc1: (TS22, RNA in situ) PMID:34321999
- Tmem50b: (TS22, RNA in situ) PMID:34321999
- Mid1 (midline 1): (TS22, RNA in situ) PMID:34321999; (TS23, RNA in situ) PMID:24194544
- Mis18a: (TS22, RNA in situ) PMID:34321999; (TS22, RNA in situ) PMID:17953485
- Igf2r: (TS22, RNA in situ) PMID:34321999
- Bmp7: (TS22, RNA in situ) PMID:34321999
- Ttc3: (TS22, RNA in situ) PMID:34321999
- Pten: (TS22, RNA in situ) PMID:19521500
- Deaf1 (DEAF1, transcription factor): (TS23, RNA in situ) PMID:41195579
- Nme4: (TS23, RNA in situ) PMID:16082520
- Spi1 (Spi-1 proto-oncogene): (TS22, RNA in situ) PMID:34321999
- Eps15l1: (TS22, immunohistochemistry) PMID:10906484
- Wdr86: (TS22, RNA in situ) PMID:34321999
- Zfp219: (TS22, RNA in situ) PMID:34321999
- Pla2g4b: (TS22, RNA in situ) PMID:34321999
- Slc32a1: (TS24, RNA in situ) PMID:15226823
- Smc3: (TS23, RNA in situ) PMID:21267068
- Atosa: (TS22, RNA in situ) PMID:34321999
- Ehd3: (TS22, RNA in situ) PMID:34321999
- Nrg3: (TS24, RNA in situ) PMID:9275162
- Megf10: (TS22, RNA in situ) PMID:34321999
- Fbln1: (TS22, RNA in situ) PMID:34321999
- Dynlt1b: (TS23, immunohistochemistry) PMID:19448628
- Ash2l: (TS22, RNA in situ) PMID:34321999; (TS22, RNA in situ) PMID:30186101
- Hdac7: (TS22, RNA in situ) PMID:34321999; (TS22, RNA in situ) PMID:30186101
- Apba2: (TS22, RNA in situ) PMID:34321999
- Zwint: (TS22, RNA in situ) PMID:34321999
- Hip1: (TS22, RNA in situ) PMID:34321999
- Ap2b1: (TS23, immunohistochemistry) PMID:11591131
- Usp29: (TS22, RNA in situ) PMID:34321999
- Smarcb1 (SWI/SNF related BAF chromatin remodeling complex subunit B1): (TS22, RNA in situ) PMID:30186101; (TS22, RNA in situ) PMID:34321999
- Usp39: (TS22, RNA in situ) PMID:19521500
- Neurod1: (TS23, RNA in situ) PMID:25456498
- P2rx7: (TS22, RNA in situ) PMID:34321999
- Mir344c: (TS21, RNA in situ) PMID:27034842; (TS23, RNA in situ) PMID:27034842
- Ip6k1: (TS22, RNA in situ) PMID:34321999
- Smarcc1: (TS22, RNA in situ) PMID:30186101; (TS22, RNA in situ) PMID:34321999
- Paip1: (TS22, RNA in situ) PMID:20798045
- Gatad2a: (TS22, RNA in situ) PMID:30186101; (TS22, RNA in situ) PMID:34321999
- Gli1: (TS22, RNA in situ) PMID:34321999; (TS23, RNA in situ) PMID:11748155
- Rest: (TS22, RNA in situ) PMID:30186101; (TS22, RNA in situ) PMID:34321999; 1 more
- Marchf1: (TS22, RNA in situ) PMID:34321999
- Ptpru: (TS22, RNA in situ) PMID:20436479; (TS20, RNA in situ) PMID:20436479; 1 more
- Ptk2 (PTK2 protein tyrosine kinase 2): (TS22, RNA in situ) PMID:34321999
- Mia2: (TS22, RNA in situ) PMID:34321999
- Slitrk3: (TS22, RNA in situ) PMID:34321999
- Rasl2-9: (TS24, RNA in situ) PMID:16420439; (TS20, RNA in situ) PMID:16420439; 1 more
- Rsu1: (TS22, RNA in situ) PMID:34321999
- Bcl2a1a (B cell leukemia/lymphoma 2 related protein A1a): (TS23, RNA in situ) PMID:8952545
- Bmpr2: (TS23, immunohistochemistry) PMID:24314167; (TS26, immunohistochemistry) PMID:24314167; 1 more
- Trpv2: (TS22, RNA in situ) PMID:34321999
- Top2b: (TS22, RNA in situ) PMID:34321999
- Flot1: (TS22, immunohistochemistry) PMID:21068336
- Tlr3: (TS24, immunohistochemistry) PMID:19091986
- Epop: (TS22, RNA in situ) PMID:30186101; (TS22, RNA in situ) PMID:34321999
- Kifc1: (TS22, RNA in situ) PMID:29229923
- Enah (ENAH actin regulator): (TS22, RNA in situ) PMID:34321999
- Rnf19b: (TS22, RNA in situ) PMID:34321999
- Mageh1: (TS20, RNA in situ) PMID:20436479; (TS22, RNA in situ) PMID:20436479; 1 more
- Ak3: (TS22, RNA in situ) PMID:34321999
- Rps6ka6: (TS22, RNA in situ) PMID:34321999
- Eif2s3y: (TS22, RNA in situ) PMID:34321999
- Tmem132a: (TS22, RNA in situ) PMID:34321999
- Cxxc5: (TS22, RNA in situ) PMID:27321927
- Flrt2: (TS23, western) PMID:21673655; (TS22, RNA in situ) PMID:34321999
- Rab7: (TS22, RNA in situ) PMID:34321999
- Bex1: (TS22, RNA in situ) PMID:34321999
- Ifngr1: (TS22, RNA in situ) PMID:34321999
- Masp1 (MBL associated serine protease 1): (TS24, immunohistochemistry) PMID:28462915
- Tubb3: (TS22, immunohistochemistry) PMID:23828567; (TS22, immunohistochemistry) PMID:37113766; 14 more
- Add2: (TS22, RNA in situ) PMID:34321999
- Pde1a (phosphodiesterase 1A, calmodulin-dependent): (TS22, RNA in situ) PMID:21862448; (TS22, RNA in situ) PMID:34321999
- Alk: (TS23, RNA in situ) PMID:37291945; (TS22, RNA in situ) PMID:16458083; 2 more
- Tenm2 (teneurin transmembrane protein 2): (TS22, RNA in situ) PMID:20436479; (TS20, RNA in situ) PMID:20436479; 1 more
- Mzt1: (TS22, RNA in situ) PMID:34321999
- Prkci: (TS22, RNA in situ) PMID:34321999
- Neurod6 (neurogenic differentiation 6): (TS22, RNA in situ) PMID:34321999
- Mapk1: (TS22, RNA in situ) PMID:34321999
- Msi2: (TS20, immunohistochemistry) PMID:11588182; (TS22, RNA in situ) PMID:34321999
- Fabp7 (fatty acid binding protein 7, brain): (TS22, RNA in situ) PMID:21862448; (TS22, RNA in situ) PMID:34321999; 3 more
- Thrsp: (TS20, RNA in situ) PMID:20436479; (TS22, RNA in situ) PMID:34321999; 2 more
- Igsf21 (immunoglobulin superfamily, member 21): (TS22, RNA in situ) PMID:34321999
- Snai2 (snail family zinc finger 2): (TS22, RNA in situ) PMID:34321999
- Zfhx4: (TS22, RNA in situ) PMID:34321999
- Eif3m: (TS22, RNA in situ) PMID:34321999
- Nova1: (TS22, RNA in situ) PMID:20436479; (TS20, RNA in situ) PMID:20436479; 1 more
- Selenow: (TS22, RNA in situ) PMID:34321999
- Bahcc1: (TS22, RNA in situ) PMID:34321999
- Tln1: (TS22, RNA in situ) PMID:34321999
- Fam120a: (TS22, RNA in situ) PMID:34321999
- Actl6a: (TS22, RNA in situ) PMID:30186101; (TS22, RNA in situ) PMID:34321999
- Daam1: (TS23, RNA in situ) PMID:15464228; (TS24, RNA in situ) PMID:15464228
- Csnk1e: (TS22, RNA in situ) PMID:34321999
- Hnrnpa1: (TS22, RNA in situ) PMID:34321999
- Ttyh1: (TS22, RNA in situ) PMID:18725516; (TS22, RNA in situ) PMID:34321999; 2 more
- Masp2: (TS24, immunohistochemistry) PMID:28462915
- Srpk1: (TS22, RNA in situ) PMID:19521500
- Pik3ca: (TS22, RNA in situ) PMID:34321999
- Lhx2: (TS21, RT-PCR) PMID:17913911; (TS20, RNA in situ) PMID:20436479; 16 more
- Celf1: (TS22, RNA in situ) PMID:34321999
- Ruvbl2: (TS22, RNA in situ) PMID:34321999; (TS22, RNA in situ) PMID:30186101
- Tubgcp2: (TS22, RNA in situ) PMID:19521500; (TS23, RNA in situ) PMID:21267068
- Pak5: (TS22, RNA in situ) PMID:18509032
- Ep300: (TS22, RNA in situ) PMID:34321999; (TS22, RNA in situ) PMID:30186101
- Ndn: (TS22, immunohistochemistry) PMID:23785149
- Slc44a1: (TS22, RNA in situ) PMID:34321999
- Gdf10: (TS24, RNA in situ) PMID:20436479; (TS20, RNA in situ) PMID:20436479; 1 more
- Igfbp5: (TS24, RNA in situ) PMID:20436479; (TS22, RNA in situ) PMID:34321999; 3 more
- Pax6: (TS23, western) PMID:21673655; (TS21, RNA in situ) PMID:28583079; 81 more
- Nudt14: (TS22, RNA in situ) PMID:34321999
- Gria4: (TS22, RNA in situ) PMID:34321999
- Vcam1: (TS22, RNA in situ) PMID:18725516
- Tab2: (TS22, RNA in situ) PMID:34321999
- Sh3bgrl (SH3-binding domain glutamic acid-rich protein like): (TS22, RNA in situ) PMID:34321999
- Sigmar1: (TS22, RNA in situ) PMID:19521500
- Prom1: (TS22, RNA in situ) PMID:34321999
- Cxxc4: (TS22, RNA in situ) PMID:34321999
- Matcap2: (TS22, RNA in situ) PMID:34321999
- Cenpa: (TS22, RNA in situ) PMID:34321999
- Dnajc16: (TS22, RNA in situ) PMID:34321999
- Sox11 (SRY (sex determining region Y)-box 11): (TS20, RNA in situ) PMID:23483698; (TS20, RNA in situ) PMID:20436479; 6 more
- Aldh7a1: (TS22, RNA in situ) PMID:34321999
- Csnk2a2: (TS22, RNA in situ) PMID:30186101; (TS22, RNA in situ) PMID:34321999
- Gpi1: (TS22, RNA in situ) PMID:17626619; (TS22, RNA in situ) PMID:34321999
- Hsd3b6: (TS22, RNA in situ) PMID:34321999
- Foxo1: (TS22, RNA in situ) PMID:34321999
- Siva1: (TS22, RNA in situ) PMID:19521500; (TS22, RNA in situ) PMID:34321999
- Ctf1: (TS22, RNA in situ) PMID:34321999
- Dnajc2: (TS22, RNA in situ) PMID:34321999
- Peg12: (TS22, RNA in situ) PMID:34321999
- Macrod2: (TS22, RNA in situ) PMID:34321999
- Mt1: (TS22, RNA in situ) PMID:20798045; (TS22, RNA in situ) PMID:34321999
- Dbf4: (TS22, RNA in situ) PMID:34321999
- Id4: (TS22, RNA in situ) PMID:20436479; (TS22, RNA in situ) PMID:8989524; 6 more
- Ddx3x: (TS22, RNA in situ) PMID:34321999
- Tgs1: (TS22, RNA in situ) PMID:34321999; (TS22, RNA in situ) PMID:19521500
- Pin1: (TS23, immunohistochemistry) PMID:22645310
- Mta1: (TS22, RNA in situ) PMID:30186101; (TS22, RNA in situ) PMID:34321999
- Kif1c: (TS22, RNA in situ) PMID:34321999
- Chchd3: (TS22, RNA in situ) PMID:34321999
- Ndst2: (TS24, RNA in situ) PMID:15944372
- Abcf1: (TS22, RNA in situ) PMID:34321999
- Preb: (TS22, RNA in situ) PMID:34321999
- Crb1: (TS22, RNA in situ) PMID:34321999
- Pgrmc1: (TS22, RNA in situ) PMID:19521500
- Ryk: (TS22, RNA in situ) PMID:34321999
- Ost4: (TS22, RNA in situ) PMID:34321999
- Hnrnpr: (TS22, RNA in situ) PMID:34321999
- Mir106a: (TS23, RNA in situ) PMID:24314167; (TS26, RNA in situ) PMID:24314167

Structure: cerebral cortex ventricular layer
Identifier: EMAPA:17547
Parent terms: is a telencephalon ventricular layer; part of cerebral cortex
